GO term: negative regulation of ERK1 and ERK2 cascade
Species: Caenorhabditis elegans
Database: Gene Ontology annotations
Description: Any process that stops, prevents, or reduces the frequency, rate or extent of signal transduction mediated by the ERK1 and ERK2 cascade.
Identifier: GO:0070373
Synonyms: down regulation of ERK1 and ERK2 cascade; down-regulation of ERK1 and ERK2 cascade; downregulation of ERK1 and ERK2 cascade; negative regulation of ERK1 and ERK2 signaling pathway; negative regulation of ERK1 and ERK2 signalling pathway; negative regulation of ERK1/2 cascade
Parent terms: is a negative regulation of MAPK cascade; is a regulation of ERK1 and ERK2 cascade
Regulates: negatively regulates ERK1 and ERK2 cascade
Aspect: biological process
Evidence codes: IBA biological aspect of ancestor

Genes annotated directly (2):
- lip-1 (Dual specificity protein phosphatase lip-1): involved in, IBA
- ppm-1.A (Protein phosphatase ppm-1.A): involved in, IBA
